# peptidyltransferase activity

Organism: Macaca mulatta
Source: Gene Ontology annotations
Aspect: molecular function
Evidence codes: IEA electronic annotation

Catalysis of the reaction: peptidyl-tRNA(1) + aminoacyl-tRNA(2) = tRNA(1) + peptidylaminoacyl-tRNA(2). This reaction is catalyzed by a ribozyme.

Genes annotated directly (1):
- LOC720345 (glutathione hydrolase 5 proenzyme): enables, IEA

Identifier: GO:0000048
Parent terms: is a aminoacyltransferase activity; is a catalytic activity, acting on a protein; is a catalytic activity, acting on a tRNA
